Organism: Caenorhabditis elegans
Source: WormBase anatomy annotations

Genes expressed here (2):
- egl-18 (Putative transcription factor egl-18): WBPaper00004833
- elt-6 (Transcription factor elt-6): WBPaper00004833

Genes expressed here: WBPaper00040986 (6):
- lin-26 (Transcription factor lin-26)
- myrf-2 (Myelin regulatory factor homolog 2, N-terminal)
- cdc-5L (Cell division cycle 5-like protein)
- R144.3 (C2H2-type domain-containing protein)
- eor-1 (C2H2-type domain-containing protein;Zinc finger protein)
- nhr-49 (NR LBD domain-containing protein;Nuclear hormone receptor family member nhr-49)

Structure: MSpaaaap
embryonic cell
Identifier: WBbt:0005914
Parent terms: is a embryonic cell
